protein localization to cell-cell junction (GO:0150105)
Mus musculus, miEAA, GO Annotations indirect mature

microRNAs (13):
- mmu-miR-1192
- mmu-miR-124-3p
- mmu-miR-467e-5p
- mmu-miR-495-3p
- mmu-miR-190a-5p
- mmu-miR-541-5p
- mmu-miR-3065-5p
- mmu-miR-467b-5p
- mmu-miR-297a-5p
- mmu-miR-467h
- mmu-miR-540-3p
- mmu-miR-23a-3p
- mmu-miR-340-5p
